GO term: histone H3K18cr reader activity
Species: Rattus norvegicus
Database: Gene Ontology annotations
Description: A histone reader that recognizes a histone H3 crotonylated at lysine 18.
Identifier: GO:0140017
Parent terms: is a histone H3 reader activity
Aspect: molecular function
Evidence codes: ISO sequence orthology

Genes annotated directly (1):
- Brd3 (bromodomain containing 3): enables, ISO
